Organism: Mus musculus
Source: Gene Ontology annotations
Aspect: biological process
Evidence codes: IMP mutant phenotype

Genes annotated directly (2):
- Ctnnb1 (catenin beta 1): involved in, IMP PMID:19112489
- Gata3 (GATA binding protein 3): involved in, IMP PMID:19112489

Further genes annotated to more specific terms (10):
- Prom1 (prominin 1)
- Yap1 (yes-associated protein 1)
- Stat1 (signal transducer and activator of transcription 1)
- Lif (leukemia inhibitory factor)
- Fat4 (FAT atypical cadherin 4)
- Wwtr1 (WW domain containing transcription regulator 1)
- Lhx1 (LIM homeobox protein 1)
- Pax2 (paired box 2)
- Osr1 (odd-skipped related transcription factor 1)
- Cd24a (CD24a antigen)

GO term: regulation of nephron tubule epithelial cell differentiation
Any process that modulates the frequency, rate or extent of nephron tubule epithelial cell differentiation.
Identifier: GO:0072182
Parent terms: is a regulation of epithelial cell differentiation involved in kidney development
Regulates: regulates nephron tubule epithelial cell differentiation
Child terms with annotated genes: negative regulation of nephron tubule epithelial cell differentiation (2); regulation of metanephric nephron tubule epithelial cell differentiation (6); positive regulation of nephron tubule epithelial cell differentiation (3)
